Gene list: dio3
Species: Homo sapiens
Database: Harmonizome dataset GeneRIF Biological Term Annotations
Description: deiodinase, iodothyronine, type III. The protein encoded by this intronless gene belongs to the iodothyronine deiodinase family. It catalyzes the inactivation of thyroid hormone by inner ring deiodination of the prohormone thyroxine (T4) and the bioactive hormone 3,3',5-triiodothyronine (T3) to inactive metabolites, 3,3',5'-triiodothyronine (RT3) and 3,3'-diiodothyronine (T2), respectively. This enzyme is highly expressed in the pregnant uterus, placenta, fetal and neonatal tissues, suggesting that it plays an essential role in the regulation of thyroid hormone inactivation during embryological development. This protein contains a selenocysteine (Sec) residue, which is essential for efficient enzyme activity. The selenocysteine is encoded by the UGA codon, which normally signals translation termination. The 3' UTR of Sec-containing genes have a common stem-loop structure, the sec insertion sequence (SECIS), which is necessary for the recognition of UGA as a Sec codon rather than as a stop signal. [provided by RefSeq, Jul 2008] (NCBI Entrez Gene Database, 1735)
Set type: biological term
Association: gene-biological term associations from literature-supported statements describing functions of genes
Measurement: association by literature curation

Genes (2):
DIO3, DIO3OS
